Phenotype: inviable elongated tetranucleate triseptate vegetative cell, single septa between nuclei
Species: Schizosaccharomyces pombe
Database: PomBase single-locus phenotype annotations
Description: A cell morphology phenotype observed in the vegetative growth phase of the life cycle in which a cell is inviable, is elongated, has four nuclei and three septa, and the septa are not grouped together, but are located so as to form separate compartments with a single nucleus in each.
Identifier: FYPO:0006556
Synonyms: inviable elongated multiseptate vegetative cell, with four nuclei and single septa between nuclei; inviable elongated tetranucleate triseptate cell, single septa between nuclei during vegetative growth; lethal; elongated tetranucleate triseptate vegetative cell, single septa between nuclei
Parent terms: is a elongated multinucleate multiseptate vegetative cell, single septa between nuclei; is a inviable elongated multinucleate vegetative cell; is a inviable elongated multiseptate vegetative cell; is a elongated tetranucleate vegetative cell

Genes whose perturbation gives this phenotype (4):
- imp2 (F-BAR domain protein Imp2): imp2+ (wild_type, Overexpression, microscopy) PMID:9786952
- sec10 (exocyst complex subunit Sec10): sec10delta (deletion, cell growth assay) PMID:11854409
- sec6 (exocyst complex subunit Exo3): sec6delta (deletion, cell growth assay) PMID:11854409
- sec8 (exocyst complex subunit Exo4): sec8-1 (partial_amino_acid_deletion, Not assayed or wild type, microscopy) PMID:11854409; sec8delta (deletion, cell growth assay) PMID:11854409
